GO term: protein-glutamine glutaminase activity
Species: Rattus norvegicus
Database: Gene Ontology annotations
Description: Catalysis of the reaction: L-glutaminyl-[protein] + H2O = L-glutamyl-[protein] + NH4+.
Identifier: GO:0050568
Parent terms: is a hydrolase activity, acting on carbon-nitrogen (but not peptide) bonds, in linear amides; is a catalytic activity, acting on a protein
Aspect: molecular function
Evidence codes: IEA electronic annotation; ISO sequence orthology; ISS sequence or structural similarity

Genes annotated directly (2):
- Kiaa1755 (KIAA1755 ortholog): enables, IEA
- Tgm2 (transglutaminase 2): enables, IEA; ISS; ISO
